Set: mark
Species: Homo sapiens
Database: Harmonizome dataset GeneRIF Biological Term Annotations
Set type: biological term
Association: gene-biological term associations from literature-supported statements describing functions of genes
Measurement: association by literature curation

Genes (89):
- LGR5 (leucine rich repeat containing G protein-coupled receptor 5)
- FOXO3 (forkhead box O3)
- HSD11B1 (hydroxysteroid 11-beta dehydrogenase 1)
- KRT7 (keratin 7)
- H2BC21 (H2B clustered histone 21)
- KHDRBS1 (KH RNA binding domain containing, signal transduction associated 1)
- AGT (angiotensinogen)
- EHMT1 (euchromatic histone lysine methyltransferase 1)
- CCL3 (C-C motif chemokine ligand 3)
- CRP (C-reactive protein)
- ERBB2 (erb-b2 receptor tyrosine kinase 2)
- KDM5A (lysine demethylase 5A)
- ABCC1 (ATP binding cassette subfamily C member 1 (ABCC1 blood group))
- ROBO1 (roundabout guidance receptor 1)
- SRGAP1 (SLIT-ROBO Rho GTPase activating protein 1)
- KMT5AP1 (KMT5A pseudogene 1)
- RUNX1 (RUNX family transcription factor 1)
- AGTR1 (angiotensin II receptor type 1)
- VCP (valosin containing protein)
- EZH2 (enhancer of zeste 2 polycomb repressive complex 2 subunit)
- HLA-DRB3 (major histocompatibility complex, class II, DR beta 3)
- MAPK1 (mitogen-activated protein kinase 1)
- CENPA (centromere protein A)
- DNMT3A (DNA methyltransferase 3 alpha)
- KDM4C (lysine demethylase 4C)
- APCS (amyloid P component, serum)
- RETN (resistin)
- MYBPC3 (myosin binding protein C3)
- ALDH1A1 (aldehyde dehydrogenase 1 family member A1)
- SLC16A4 (solute carrier family 16 member 4)
- PHF19 (PHD finger protein 19)
- IRS2 (insulin receptor substrate 2)
- SKP2 (S-phase kinase associated protein 2)
- ANXA4 (annexin A4)
- MIR150 (microRNA 150)
- TLR4 (toll like receptor 4)
- H4C14 (H4 clustered histone 14)
- FAM168A (family with sequence similarity 168 member A)
- PRMT5 (protein arginine methyltransferase 5)
- S100B (S100 calcium binding protein B)
- EIF3E (eukaryotic translation initiation factor 3 subunit E)
- IGF2 (insulin like growth factor 2)
- PPARG (peroxisome proliferator activated receptor gamma)
- CAV1 (caveolin 1)
- CDC20 (cell division cycle 20)
- CXCL12 (C-X-C motif chemokine ligand 12)
- TLR8 (toll like receptor 8)
- KCNN3 (potassium calcium-activated channel subfamily N member 3)
- CFTR (CF transmembrane conductance regulator)
- CXCL16 (C-X-C motif chemokine ligand 16)
- MARK2 (microtubule affinity regulating kinase 2)
- TP53 (tumor protein p53)
- KRT19 (keratin 19)
- H3-4 (H3.4 histone, cluster member)
- PEX26 (peroxisomal biogenesis factor 26)
- BUB1 (BUB1 mitotic checkpoint serine/threonine kinase)
- BCL11B (BCL11 transcription factor B)
- UHRF1 (ubiquitin like with PHD and ring finger domains 1)
- GADD45G (growth arrest and DNA damage inducible gamma)
- H3C14 (H3 clustered histone 14)
- ATM (ATM serine/threonine kinase)
- CBX2 (chromobox 2)
- MSH6 (mutS homolog 6)
- TNF (tumor necrosis factor)
- PBRM1 (polybromo 1)
- MARK1 (microtubule affinity regulating kinase 1)
- PHF1 (PHD finger protein 1)
- ORC1 (origin recognition complex subunit 1)
- CXCL8 (C-X-C motif chemokine ligand 8)
- BIRC5 (baculoviral IAP repeat containing 5)
- SGO1 (shugoshin 1)
- CXCR6 (C-X-C motif chemokine receptor 6)
- PAFAH1B1 (platelet activating factor acetylhydrolase 1b regulatory subunit 1)
- AKT2 (AKT serine/threonine kinase 2)
- SPI1 (Spi-1 proto-oncogene)
- CEACAM1 (CEA cell adhesion molecule 1)
- CDYL (chromodomain Y like)
- L3MBTL1 (L3MBTL histone methyl-lysine binding protein 1)
- ABCB1 (ATP binding cassette subfamily B member 1)
- INS (insulin)
- SIRT6 (sirtuin 6)
- BMP2 (bone morphogenetic protein 2)
- H3C15 (H3 clustered histone 15)
- HLA-DRB4 (major histocompatibility complex, class II, DR beta 4)
- CEACAM20 (CEA cell adhesion molecule 20)
- LEP (leptin)
- KMT2A (lysine methyltransferase 2A)
- KAT5 (lysine acetyltransferase 5)
- H2AZ1 (H2A.Z variant histone 1)
